snoRNA localization
Sus scrofa, Gene Ontology annotations

Any process in which small nucleolar RNA is transported to, or maintained in, a specific location.

Identifier: GO:0048254
Synonyms: establishment and maintenance of snoRNA localization; small nucleolar RNA localization; snoRNA localisation
Parent terms: is a RNA localization
Aspect: biological process
Evidence codes: IEA electronic annotation

Genes annotated directly: involved in, IEA (4):
FBL, NOP58, PIH1D1, ZNHIT6
